Organism: Saccharomyces cerevisiae S288C
Source: Saccharomyces Genome Database phenotype annotations

Genes whose perturbation gives this phenotype (1):
- RSP5 (NEDD4 family E3 ubiquitin-protein ligase): reduction of function, homozygous diploid, YPD | pH 6.8, Fermentation rate measured as rate of CO2 emission PMID:29106511

Phenotype: fermentative metabolism: increased rate (sodium acetate)
Parent terms: is a fermentative metabolism: increased rate
